cytoplasmic stress granule
Drosophila melanogaster, Gene Ontology annotations

A dense aggregation in the cytosol composed of proteins and RNAs that appear when the cell is under stress.

Identifier: GO:0010494
Synonyms: cytoplasmic mRNP granule; stress granule
Parent terms: is a cytoplasmic ribonucleoprotein granule
Aspect: cellular component
Evidence codes: IBA biological aspect of ancestor; IDA direct assay; IEA electronic annotation; ISS sequence or structural similarity

Genes annotated directly (14):
- heca (headcase): is active in, IDA PMID:40153502
- Mt2 (Methyltransferase 2): located in, IDA PMID:20679393
- me31B (maternal expression at 31B): is active in, IDA PMID:40153502; IBA
- Larp4B (La-related protein 4B): colocalizes with, ISS | is active in, IBA
- rin (rasputin): is active in, IDA PMID:40153502; IBA | located in, IDA PMID:28746877; IEA
- Rbfox1 (RNA-binding Fox protein 1): is active in, IDA PMID:29358748
- Capr (Caprin): is active in, IDA PMID:40153502 | located in, IDA PMID:38768217
- Sec16 (Secretory 16): located in, IDA PMID:28746877
- Atx2 (Ataxin-2): is active in, IBA | located in, IDA PMID:29772202; IDA PMID:38768217
- DCP1 (Decapping protein 1): is active in, IDA PMID:40153502
- tral (trailer hitch): is active in, IDA PMID:40153502
- lin-28 (lin-28): located in, IDA PMID:29212015
- roq (roquin): is active in, IBA | located in, IDA PMID:20412057
- Fmr1 (Fragile X messenger ribonucleoprotein 1): is active in, IBA | located in, IDA PMID:29212015; IEA

Genes annotated directly: is active in, IBA (7):
- CG4612 (uncharacterized protein)
- Dbp80 (Dead box protein 80)
- eIF4A (eukaryotic translation initiation factor 4A)
- La (La autoantigen-like)
- larp (La related protein)
- pAbp (poly(A) binding protein)
- stau (staufen)

Genes annotated directly: located in, IEA (4):
btz, CG34125, CG34159, CG7841
